cadmium hypersensitive WBPhenotype:0001655
Caenorhabditis elegans, WormEnrichr library Phenotypes WormBase 2018

Set type: genes associated with a phenotype

Genes (89):
W01A11.1, F10E7.3, clec-210, mul-1, hsp-16.41, mtl-2, gst-38, msp-33, chil-28, mfsd-13.2, gst-9, hsp-90, droe-8, thn-3, W09D6.9, cyp-33C5, cdr-4, sqst-3, cyp-33C7, kel-8, mrp-1, pcs-1, daf-16, daf-11, msp-40,
fbxa-158, K02E2.7, msp-52, hsp-16.2, F42C5.3, K08A8.4, C29F7.2, cdr-1, hmt-1, age-1, oac-14, clec-15, mtl-1, T16G1.6, daf-10, pgp-1, bcmo-2, taf-9, ugt-1, pud-4, clec-13, cyp-13A6, numr-1, F59B1.8, T08E11.1,
lipl-4, comt-5, ttm-1, cyp-13A5, pals-12, fbxa-163, hif-1, mek-1, vhp-1, pud-3, plpp-1.2, F44E5.4, K08A8.8, C18D11.3, pals-33, hsp-16.1, T12D8.5, msp-152, arrd-17, bcmo-1, mlk-1, ugt-62, K09D9.1, ZK546.3, gst-19,
clec-12, F49H6.5, daf-3, jnk-1, T08G5.1, F53H2.1, pgp-5, hsp-16.11, B0024.4, kgb-1, cyp-13A4, mev-1, F44E5.5, unc-75
